# BATF3

Organism: Homo sapiens
Source: Enrichr library BioPlex 2017
Set type: proteins that physically interact with the named protein or belong to its complex
Resource: http://bioplex.hms.harvard.edu/

Genes (27):
ANKHD1-EIF4EBP3, ARIH1, ARK2N, ATF2, ATF7, BACH1, BACH2, CARS1, CREB5, EEF1D, GAPDHS, GOLIM4, GOPC, IFIT2, JUN, JUNB, JUND, NPTX2, NRDC, RAD18, RTL6, TARS3, TLK1, UBE2R2, USF1,
ZBTB10, ZNF451
